Organism: Homo sapiens
Source: miEAA, miRTarBase mature

microRNAs (1):
- hsa-miR-221-3p

microRNA set: PEX1
